Organism: Mus musculus
Source: Gene Ontology annotations
Aspect: biological process
Evidence codes: IBA biological aspect of ancestor; IEA electronic annotation; IGI genetic interaction; IMP mutant phenotype; ISO sequence orthology; ISS sequence or structural similarity

Genes annotated directly (6):
- Mir126b (microRNA 126b): acts upstream of or within, IGI with Ywhaz (has input Ywhaz) PMID:29118970
- Bcl2l11 (BCL2 like 11): acts upstream of or within, IMP (results in formation of mammary gland) PMID:17276340
- Dab2ip (disabled 2 interacting protein): involved in, IMP PMID:19033661; IEA; ISO
- Sdccag8 (serologically defined colon cancer antigen 8): involved in, IMP PMID:20835237; IBA
- Ywhaz (tyrosine 3-monooxygenase/tryptophan 5-monooxygenase activation protein, zeta polypeptide): acts upstream of or within, IGI with Mir126b (has input Mir126b) PMID:29118970 | involved in, IMP PMID:29118970
- Abcg2 (ATP binding cassette subfamily G member 2 (Junior blood group)): acts upstream of or within, IMP PMID:20829509

Genes annotated directly: involved in, ISS; IEA; ISO (4):
Atoh8, Itgb1bp1, Notch1, Vegfa

Further genes annotated to more specific terms (172):
Abl1, Abl2, Adm, Alx1, Apaf1, Arhgap35, Arid1a, Bbs4, Bcl10, Bmp4, Bmp5, Bmp7, Brd2, Brpf1, Casp3, Casp8, Cc2d2a, Cdh1, Cdk20, Cecr2, Celsr1, Cep290, Cfl1, Cited2, Cobl,
Coq7, Cthrc1, Ctnnb1, Deaf1, Dlc1, Dvl2, Eda, Edar, Ehf, Enah, Fgf10, Fgf3, Fgf8, Fgfr2, Folr1, Fuz, Fzd3, Fzd6, Gata3, Gatad2a, Gdf7, Gdnf, Glmn, Grem1, Grhl2,
Grhl3, Hand1, Hectd1, Hes5, Hesx1, Hif1a, Hnf1b, Hoxa1, Hs2st1, Ift122, Ift172, Ift38, Ift52, Ift57, Ipmk, Irx1, Irx2, Irx3, Kat2a, Kdm2a, Kdm2b, Kdm6a, Kif20b, Lhx2, Lias,
Lmo4, Lrp2, Lrp6, Luzp1, Map3k7, Med12, Mib1, Mir216a, Mir216b, Mir217, Mks1, Mthfd1, Mthfd1l, Mthfr, Nckap1, Nfib, Nodal, Nog, Nos3, Nup50, Opa1, Osr1, Ovol2, Pax2, Pax3,
Pax8, Pfn1, Phactr4, Plxnb2, Podxl, Prickle1, Prkaca, Prkacb, Ptch1, Ptk7, Rab23, Rala, Rara, Rarg, Ret, Rgma, Rock2, Rps7, Sall1, Sall4, Scrib, Sdc4, Sec24b, Sema4c, Setd2,
Sfrp1, Sfrp2, Shank3, Shh, Shroom3, Six1, Ski, Slc39a12, Smarca1, Smarca5, Sox8, Sox9, Specc1l, Spint1, Spint2, Spry1, St14, Stil, Stk3, Stk4, Sufu, T, Tcap, Tctn1, Tead2,
Tfap2a, Tgfb1, Tgfb2, Tgif1, Tgm2, Tmed2, Traf6, Trim71, Tsc1, Tsc2, Tulp3, Twist1, Vangl2, Vasp, Wdr83, Wnt4, Wnt5a, Wnt6, Wnt9b, Zeb2, Zic2, Zic5

GO term: tube formation
Creation of the central hole of a tube in an anatomical structure through which gases and/or liquids flow.
Identifier: GO:0035148
Synonyms: tube lumen formation
Parent terms: is a anatomical structure formation involved in morphogenesis; part of tube morphogenesis
Child terms with annotated genes: tube lumen cavitation (6); tube closure (111); semicircular canal formation (2); epithelial tube formation (166)
